# hypomyelination with brain stem and spinal cord involvement and leg spasticity

Organism: Homo sapiens
Source: GenCC gene-disease validity submissions

Genes (1):
- DARS1 (aspartyl-tRNA synthetase 1): strong (autosomal recessive, Labcorp Genetics (formerly Invitae)) PMID:23643384 PMID:25527264; supportive (autosomal recessive, Orphanet) PMID:23643384; definitive (autosomal recessive, G2P) PMID:23643384; strong (autosomal recessive, PanelApp Australia) PMID:23643384 PMID:25527264; 1 more

Identifier: MONDO:0014115
